Set: protective
Species: Homo sapiens
Database: Enrichr library Enrichr Users Contributed Lists 2020
Set type: gene lists contributed by users
Resource: https://maayanlab.cloud/Enrichr

Genes (60):
- AGBL4 (AGBL carboxypeptidase 4)
- APOE (apolipoprotein E)
- ATP13A5 (ATPase 13A5)
- ATP6V0A1 (ATPase H+ transporting V0 subunit a1)
- AUTS2 (activator of transcription and developmental regulator AUTS2)
- B4GALNT3 (beta-1,4-N-acetyl-galactosaminyltransferase 3)
- CCL28 (C-C motif chemokine ligand 28)
- CDH13 (cadherin 13)
- CNGB3 (cyclic nucleotide gated channel subunit beta 3)
- CNTN4 (contactin 4)
- COLEC12 (collectin subfamily member 12)
- CSMD1 (CUB and Sushi multiple domains 1)
- DPP6 (dipeptidyl peptidase like 6)
- DUSP13B (dual specificity phosphatase 13B)
- EFTUD2 (elongation factor Tu GTP binding domain containing 2)
- EIF2AK2 (eukaryotic translation initiation factor 2 alpha kinase 2)
- FCHO1 (FCH and mu domain containing endocytic adaptor 1)
- FGF14 (fibroblast growth factor 14)
- FHIT (fragile histidine triad diadenosine triphosphatase)
- GREM1 (gremlin 1, DAN family BMP antagonist)
- GRIP1 (glutamate receptor interacting protein 1)
- HHAT (hedgehog acyltransferase)
- HRNR (hornerin)
- IL1RAP (interleukin 1 receptor accessory protein)
- ISM2 (isthmin 2)
- ITSN1 (intersectin 1)
- KIAA1217 (KIAA1217)
- MEF2A (myocyte enhancer factor 2A)
- MYL10 (myosin light chain 10)
- MYOCD (myocardin)
- NAGLU (N-acetyl-alpha-glucosaminidase)
- NLRP5 (NLR family pyrin domain containing 5)
- NRBP2 (nuclear receptor binding protein 2)
- NSMAF (neutral sphingomyelinase activation associated factor)
- PDE4D (phosphodiesterase 4D)
- PDZD2 (PDZ domain containing 2)
- PRKCH (protein kinase C eta)
- PRSS51 (serine protease 51)
- PTPN14 (protein tyrosine phosphatase non-receptor type 14)
- RHPN2 (rhophilin Rho GTPase binding protein 2)
- RHPN2P1 (rhophilin Rho GTPase binding protein 2 pseudogene 1)
- SASH1 (SAM and SH3 domain containing 1)
- SCYL2 (SCY1 like pseudokinase 2)
- SLC5A11 (solute carrier family 5 member 11)
- SPTLC2 (serine palmitoyltransferase long chain base subunit 2)
- STEAP1 (STEAP family member 1)
- STEAP1B (STEAP family member 1B)
- STK39 (serine/threonine kinase 39)
- STON1 (stonin 1)
- STON1-GTF2A1L (STON1-GTF2A1L readthrough)
- SUCLG2 (succinate-CoA ligase GDP-forming subunit beta)
- TNNT1 (troponin T1, slow skeletal type)
- TNS4 (tensin 4)
- TOMM40 (translocase of outer mitochondrial membrane 40)
- UMODL1 (uromodulin like 1)
- VAX2 (ventral anterior homeobox 2)
- WDPCP (WD repeat containing planar cell polarity effector)
- XKR4 (XK related 4)
- ZFYVE28 (zinc finger FYVE-type containing 28)
- ZW10 (zw10 kinetochore protein)
